Organism: Mus musculus
Source: miEAA, GO Annotations indirect mature

microRNAs (214):
mmu-let-7b-5p, mmu-miR-204-5p, mmu-miR-1a-3p, mmu-miR-3075-5p, mmu-miR-340-5p, mmu-miR-1187, mmu-miR-1258-5p, mmu-miR-467b-5p, mmu-miR-375-3p, mmu-miR-466g, mmu-miR-5125, mmu-miR-466o-3p, mmu-miR-29a-3p, mmu-miR-125a-3p, mmu-miR-511-3p, mmu-miR-20a-5p, mmu-miR-208a-5p, mmu-miR-125a-5p, mmu-miR-3087-3p, mmu-miR-15a-5p, mmu-miR-125b-5p, mmu-miR-877-5p, mmu-miR-5113, mmu-miR-3060-3p, mmu-miR-466l-5p,
mmu-miR-106a-5p, mmu-miR-873a-5p, mmu-miR-489-3p, mmu-miR-466l-3p, mmu-miR-3473a, mmu-miR-3470b, mmu-miR-31-5p, mmu-miR-7220-5p, mmu-miR-673-5p, mmu-miR-1192, mmu-miR-466e-3p, mmu-miR-292a-5p, mmu-miR-876-5p, mmu-miR-741-3p, mmu-miR-466a-3p, mmu-miR-709, mmu-miR-425-5p, mmu-miR-369-3p, mmu-miR-302b-3p, mmu-miR-205-5p, mmu-miR-466k, mmu-miR-342-3p, mmu-miR-362-5p, mmu-miR-669f-3p, mmu-miR-410-3p,
mmu-miR-146a-5p, mmu-miR-466n-3p, mmu-miR-15b-5p, mmu-miR-466b-3p, mmu-miR-503-5p, mmu-miR-692, mmu-miR-3097-5p, mmu-miR-3095-3p, mmu-miR-466c-3p, mmu-miR-670-5p, mmu-miR-291a-3p, mmu-miR-712-5p, mmu-miR-466p-3p, mmu-miR-363-5p, mmu-miR-19b-3p, mmu-miR-182-5p, mmu-miR-295-3p, mmu-miR-17-5p, mmu-miR-882, mmu-miR-698-3p, mmu-miR-141-3p, mmu-miR-3112-5p, mmu-miR-706, mmu-miR-290a-5p, mmu-miR-539-3p,
mmu-miR-10a-5p, mmu-miR-150-5p, mmu-miR-200b-3p, mmu-miR-6998-3p, mmu-miR-3065-5p, mmu-miR-124-3p, mmu-miR-3064-5p, mmu-miR-3572-3p, mmu-miR-466d-5p, mmu-miR-27a-3p, mmu-miR-362-3p, mmu-miR-1195, mmu-miR-466a-5p, mmu-miR-5101, mmu-miR-149-5p, mmu-miR-93-5p, mmu-let-7e-5p, mmu-miR-668-3p, mmu-miR-105, mmu-miR-542-3p, mmu-miR-134-5p, mmu-miR-1894-5p, mmu-miR-497a-5p, mmu-miR-3058-5p, mmu-miR-466n-5p,
mmu-miR-92a-2-5p, mmu-miR-202-3p, mmu-miR-207, mmu-miR-7018-5p, mmu-miR-495-3p, mmu-miR-377-3p, mmu-miR-541-5p, mmu-miR-3971, mmu-miR-16-5p, mmu-miR-487b-3p, mmu-miR-466h-3p, mmu-miR-374b-5p, mmu-let-7i-5p, mmu-miR-106b-5p, mmu-miR-466d-3p, mmu-miR-129-1-3p, mmu-miR-3085-3p, mmu-miR-323-5p, mmu-miR-201-5p, mmu-miR-3079-5p, mmu-miR-871-5p, mmu-miR-294-3p, mmu-miR-188-3p, mmu-miR-5120, mmu-miR-216a-5p,
mmu-miR-129-2-3p, mmu-miR-759, mmu-miR-10b-5p, mmu-miR-3964, mmu-miR-466j, mmu-miR-669m-5p, mmu-miR-9-5p, mmu-miR-142a-3p, mmu-miR-3095-5p, mmu-miR-1199-5p, mmu-miR-212-3p, mmu-miR-3089-5p, mmu-miR-532-3p, mmu-miR-465b-5p, mmu-miR-135a-5p, mmu-miR-3102-3p, mmu-miR-3073a-5p, mmu-miR-466e-5p, mmu-miR-3082-5p, mmu-miR-24-3p, mmu-miR-103-3p, mmu-miR-155-5p, mmu-miR-185-5p, mmu-miR-5112, mmu-miR-329-3p,
mmu-miR-7025-5p, mmu-miR-381-3p, mmu-miR-5135, mmu-miR-297b-3p, mmu-miR-122-5p, mmu-miR-203-3p, mmu-miR-223-3p, mmu-miR-466i-3p, mmu-miR-1938, mmu-miR-339-5p, mmu-miR-669c-3p, mmu-miR-1198-5p, mmu-miR-302d-3p, mmu-miR-5626-3p, mmu-miR-465a-5p, mmu-miR-298-5p, mmu-miR-1907, mmu-miR-466h-5p, mmu-miR-3110-5p, mmu-miR-33-5p, mmu-miR-301b-3p, mmu-miR-466m-3p, mmu-miR-665-3p, mmu-miR-466i-5p, mmu-miR-216b-5p,
mmu-miR-200a-3p, mmu-miR-1188-5p, mmu-miR-181a-5p, mmu-miR-1b-5p, mmu-miR-129-5p, mmu-miR-3093-3p, mmu-miR-672-3p, mmu-miR-686, mmu-miR-465c-5p, mmu-miR-98-5p, mmu-miR-669b-5p, mmu-miR-804, mmu-miR-466m-5p, mmu-miR-302a-3p, mmu-miR-1964-5p, mmu-miR-297a-5p, mmu-miR-1896, mmu-miR-376b-3p, mmu-miR-195a-5p, mmu-miR-322-5p, mmu-miR-546, mmu-miR-30e-5p, mmu-miR-433-3p, mmu-miR-669m-3p, mmu-miR-181b-5p,
mmu-miR-344d-3p, mmu-miR-466q, mmu-miR-344e-3p, mmu-miR-34b-5p, mmu-miR-410-5p, mmu-miR-467g, mmu-miR-466f-3p, mmu-miR-26a-5p, mmu-miR-343, mmu-miR-467f, mmu-miR-511-5p, mmu-miR-3069-3p, mmu-miR-133a-3p, mmu-miR-466p-5p

microRNA set: positive regulation of tumor necrosis factor production (GO:0032760)
